Gene set: hsa-miR-520g
Species: Homo sapiens
Database: Harmonizome dataset TargetScan Predicted Nonconserved microRNA Targets
Link: http://www.targetscan.org/cgi-bin/targetscan/vert_70/targetscan.cgi?mirg=hsa-miR-520g
Set type: microRNA
Association: target gene-microRNA associations predicted using nonconserved miRNA seed sequences
Measurement: association by computational motif search

Genes (683):
SLC66A1LP, RGPD6, LOC100130357, ABCG2, ZNF133, RGS2, PAH, ANKRD28, DDOST, TAF5L, PCK1, PTK2, FBXL3, GSTT2, SLC35A5, G2E3, LYSMD3, RGPD8, EIF4G3, TPRG1, TRIM13, UGP2, COLEC10, CCNB1, ZNF805,
SERINC1, POLR3F, CDKN2B, C5orf24, HECTD2, GSTT2B, GFI1, GDA, CERS5, WDR35, USP18, GPM6B, CLEC2D, TRIM22, BAGE3, PRCP, ACAD8, BAGE4, BAGE2, BAGE5, CYP7B1, ANKFY1, SLC7A14, GPCPD1, TRPC5,
ANXA4, SEC61A2, ANLN, SASS6, ANXA2R, RGPD5, PAK3, ADAMTSL3, AKAP19, ANGPTL7, KBTBD3, RAB28, GLRX, LRRC10, APEX1, HOGA1, EVA1A, FRMD6, DSN1, GIMAP4, CYP20A1, LALBA, GLRA2, F3, HIP1R,
ANKS1A, C1R, CYP4F2, SPACA1, ITPRIPL2, SRGAP2, KRTAP4-9, TOMM22, PKHD1, INSIG2, SART3, PCNX1, ESR1, CCPG1, GNA14, PDF, MAP9, GRIP1, KCNE4, MAP7D3, LINC02693, ZBTB34, OGA, MACF1, SLC47A2,
BCOR, GSKIP, NOX4, EDNRA, FAM89A, RTN4IP1, LOC389831, TEX56P, ANKLE2, NUTM2G, KCNIP4, DLG2, C18orf63, EBNA1BP2, GPLD1, METTL21A, DENND1B, HRH4, NFE2L1, POLR2D, DDX46, DNAI2, ZNF837, ATP10A, VAV3,
DCTN4, AFDN, DEPTOR, MED21, SHQ1, SNAPC3, ZNF229, ESS2, SNX20, COG8, MESP1, KANK4, RCAN3, LBR, H2BW1, SLC2A2, CXCL5, EIF2S1, CMAS, RECQL4, SLA, FCF1, CLP1, DYM, TLR5,
TOX3, SPP1, RND3, MEOX1, IREB2, FPGT, ETV1, EPB41L2, NDFIP1, GOLGA1, PADI4, GLCE, NOD2, DRC8, PRMT2, CNTLN, CCDC178, PAX8, PTPN13, PKIB, PHACTR4, FGF18, RBSN, CAPN14, TRAPPC3,
PDSS1, GDAP1, SCML1, AHCTF1, PARG, CDC42BPB, ASPN, ABCB11, GABRG1, ZNF318, PIBF1, STK33, BCDIN3D, DMRTC1, ZBTB1, ABCA5, RUFY3, CAPN2, PDE11A, CDC42SE2, EYA4, MGAT4A, CCDC198, DCLRE1A, USP3,
ANO6, SP6, GNAT1, SH3PXD2A, IFNAR2, NR3C2, DMRTC1B, ZBTB8B, DMP1, C17orf58, SLCO1B3, SSR1, LINC02914, TIAM2, EBPL, M1AP, FBN1, PTN, GFER, SNW1, CLSPN, GLIPR1L1, FOXQ1, COX20, CEP128,
SEPHS1, HCN1, ITFG1, AGGF1, MSANTD4, SDHAF2, FOLR1, AOPEP, DNAJB3P, SPTLC2, SLC9A2, GBP6, SIGLECL1, DIPK2A, CCL8, WT1, ARLN, LAMTOR5, TTPAL, TAFA1, CDS1, SLC44A4, GON7, PLXNA2, GOLM1,
RAB31, VAMP4, ACER3, DCDC2, ZNF200, PXDN, LOX, PIGM, MBNL1, NR2C2, TMC1, CGA, MRPS10, LAMP2, GJB6, DDX60, ZNF823, LRRFIP2, CFAP418, KLHL2, SHANK2, PBK, KRT2, SLK, KRT6C,
ERICH3, WDFY1, TCERG1, USF3, ABHD5, ZNF417, PITRM1, AQP8, RB1, PGCKA1, IFT70A, PTGFRN, EPM2AIP1, ANGEL2, CIBAR1, ZNF239, CNTN3, BDH2, OLR1, MYO3A, SEC24A, ZNF320, KLHDC7B, DDX27, POU4F2,
VCF2, MAPK1, KHDRBS1, NDUFA6, CYP39A1, PMAIP1, DHX34, KLF12, SMIM7, KCNJ9, ATPAF1, TFAM, PGM5, CABS1, SLC34A2, AP1S1, DCUN1D3, CYP3A43, RNF169, POLE, DPY19L2, SNAP47, MAGEB4, LMNB1, TRMO,
BRCA2, NPY2R, STRIP1, ZNF84, PTPN1, LGALS13, PPP1R37, VWA5A, PLEKHA1, TEK, HEY1, CLCA2, CD274, HLA-DPA1, ELAPOR1, SULT1C2, CDK1, RRN3, FAM149A, KLHL32, DNAH8, ELL2, TRIP11, PANX1, AMZ1,
MSH3, CDC14A, FBXO22, GRM5, SIGLEC11, CAPN7, ALOX15, PPP2R5C, PAK2, ADAM18, GOSR1, SUGCT, CES2, ERH, YLPM1, MEST, CENPN, NLGN4X, CTSS, KATNAL2, ATAT1, MCM9, DPYD, TPM4, TYW5,
RAB6C, DCLK2, ZNF555, ZNF410, TBX18, QPCTL, UTP14C, PLPPR1, FOXF2, HOATZ, MITF, PDX1, TNN, EYS, TMEM243, RABIF, TMEM45B, OSBPL10, SETD4, PLAAT5, ITPRID2, CILK1, ZNF169, CPNE1, ATP2B4,
LYRM4, RNF24, CBR4, TAF4B, GPATCH11, NCAM1, RPL13, MYO5A, KRTAP10-4, PLOD2, KCNH5, CDV3, KIF11, CHRNA6, MTCH2, ZFP42, SPTBN1, QRSL1, CCDC39, KYNU, INPP4A, TEX14, DENND4C, PLEKHM3, DNM1L,
DECR2, KDM5B, PHLPP1, ATP2A2, SIN3A, NCOA5, DRC9, UGT2A3, ARHGAP19, APOBEC4, CENPA, NOTCH2, CERK, PBLD, TBX1, LMAN2L, RFXAP, LSM14B, DCTN5, CNTNAP3B, RSL24D1, BBX, ANAPC7, LOC100132146, FBXO47,
TM4SF20, OR7A5, SOCS4, UNG, PLEKHG7, SNRPB2, TUBD1, ATP6V1C1, PLA2G4E, HMGN2, FMN1, ZNF793, PCNP, TSC22D1, AMACR, MBTPS2, DIAPH2, PDK1, PAFAH2, HOXD13, EI24, ZNF286A, FAM20B, NCAM2, NT5E,
TCF4, BRWD1, ZNF286B, CLEC7A, KRTAP9-4, MET, CDK12, CHRNA7, COPS8, SLC25A12, HRH2, TTYH2, RAB27B, MXRA7, PDCD2, CAPN13, SCIN, B4GALT5, PGGT1B, ME1, CHRFAM7A, UBN2, TMPO, RAB33B, PRR5,
ABRA, FBN2, BTG1, CNOT6L, PPP3CA, CUL1, SORCS1, FXN, RFC3, SYT13, WDR48, MAGI3, CAMKK1, AGBL2, RPRD1A, NR2E3, ZNF81, TNRC6A, IL5, MRPL22, KLC1, TERF2IP, EFTUD2, CLEC5A, ATXN3,
RAB39A, PWWP3B, PAIP1, PRKAR2A, TAB1, RBM15B, CLEC3A, ARCN1, TECRL, TMPRSS11BNL, PFN2, C19orf47, EEPD1, MYO5B, SELP, CCDC83, SPIDR, DENND2D, HAS2, APC, G3BP1, SMAD3, KIAA0753, FGFR2, IRAK4,
BCO1, RASGRP1, FASTKD3, CKAP2, SLC35F5, XKR9, SCML2, ZNF623, ST6GAL1, GRK3, NECAB2, CLVS1, SRSF4, MAP6, DCLRE1C, ZNF275, FAM218A, CASP10, ZNF564, CPZ, TMPRSS11B, KPRP, MSL2, PIKFYVE, CLEC16A,
KCTD18, LHX8, KIAA1143, VDAC1, RBM41, ZNF304, METAP1, ZNF197, OGFR, PLEKHA6, DENND4A, GRIA3, QKI, LCLAT1, FNBP1L, FZD10, PTGR2, RNF125, P2RY14, ZNF566, NVL, METTL14, GAD2, OSGIN2, ZNF618,
PLPP1, HDAC2, ITGA6, INSR, PCGF6, DIO2, CKAP4, EIF1AX, GBA3, SPRING1, SEC23IP, PCDHA9, ZC3H12B, VOPP1, DOCK5, PTPRF, GEMIN4, USP37, CHST11, TNFRSF10D, SLC35E2A, RAB11A, ZNF596, BTAF1, TLR1,
CFAP65, GALNT1, TCF12, DNM3, RHOA, PUM2, TRNP1, OCRL, MARCKS, TMEM132B, JKAMP, LHX2, RAB3GAP1, AK5, GPX6, TOP2A, FBXL5, EPDR1, FKBP15, RAPGEFL1, ZC3HAV1, ZSCAN20, RNF111, ANKRD20A4P, N4BP2L1,
ANKRD20A1, ANKRD20A2P, PNMA8A, HLF, ZNRF1, CASD1, TRAK1, FURIN, RBBP5, TRMT5, COG5, TNFRSF19, KATNBL1, RGS7, GPR82, AP5M1, TSPAN3, GFPT1, PIK3IP1, BCL2, CDT1, DNAAF6, KPLCE, LZTFL1, TNIP2,
SALL3, ZNF44, PTGR3, IQCH, CCDC40, TCHH, CLDND1, RGS3
